Organism: Rattus norvegicus
Source: Gene Ontology annotations
Aspect: biological process
Evidence codes: ISO sequence orthology

Genes annotated directly (3):
- Fgfr1: acts upstream of or within, ISO
- Fgfr4: acts upstream of or within, ISO
- Wnt11 (Wnt family member 11): acts upstream of or within, ISO

Genes annotated directly: involved in, ISO (4):
Mir152, Mir195, Mir205, Rgcc

GO term: negative regulation of fibroblast growth factor production
Any process that decreases the rate, frequency or extent of the appearance of a fibroblast growth factor due to biosynthesis or secretion following a cellular stimulus, resulting in an increase in its intracellular or extracellular levels.
Identifier: GO:0090272
Parent terms: is a negative regulation of cytokine production; is a regulation of fibroblast growth factor production
Regulates: negatively regulates fibroblast growth factor production
